Organism: Homo sapiens
Source: miEAA, miRBase Seed family mature

microRNAs (1):
hsa-miR-5704

microRNA set: UAGGCCA
